Organism: Caenorhabditis elegans
Source: WormEnrichr library Coexpression Predicted GO Cellular Component 2018
Set type: genes predicted for the term from their co-expression with genes already linked to it

Genes (87):
- nono-1 (NOPS domain-containing protein;RRM domain-containing protein)
- rsp-6 (putative splicing factor, arginine/serine-rich 6)
- sas-6 (Spindle assembly abnormal protein 6)
- bir-1 (Chromosomal passenger complex protein bir-1)
- rpb-12 (DNA-directed RNA polymerases I, II, and III subunit RPABC4)
- rnp-2 (RRM domain-containing protein)
- baf-1 (Barrier-to-autointegration factor 1)
- cdl-1 (Histone RNA hairpin-binding protein)
- rnp-5 (RRM domain-containing protein)
- eme-1 (Crossover junction endonuclease MUS81;ERCC4 domain-containing protein)
- pcn-1 (Proliferating cell nuclear antigen)
- snr-4 (putative small nuclear ribonucleoprotein Sm D2)
- hrpa-1 (Heterogeneous nuclear ribonucleoprotein A1)
- set-1 (Histone-lysine N-methyltransferase set-1;SET domain-containing protein)
- rpb-6 (putative DNA-directed RNA polymerases I, II, and III subunit RPABC2)
- tba-1 (Tubulin alpha chain)
- chaf-1 (Chromatin assembly factor 1 subunit A dimerization domain-containing protein)
- ctr-9 (RNA polymerase-associated protein CTR9)
- rnp-3 (RRM domain-containing protein)
- lsm-4 (putative U6 snRNA-associated Sm-like protein LSm4)
- his-72 (Histone H3.3 type 2)
- rsp-2 (putative splicing factor, arginine/serine-rich 2)
- crn-1 (Flap endonuclease 1)
- cyb-1 (G2/mitotic-specific cyclin-B1)
- bub-3 (Mitotic checkpoint protein bub-3)
- lido-9 (Alcohol dehydrogenase transcription factor myb/sant-like protein)
- apc-11 (Anaphase-promoting complex subunit 11)
- ztf-11 (Zinc finger protein ztf-11)
- ceh-39 (Homeobox protein ceh-39)
- snr-6 (putative small nuclear ribonucleoprotein E)
- rpb-10 (DNA-directed RNA polymerases I, II, and III subunit RPABC5)
- hlh-2 (Helix-loop-helix protein hlh-2)
- hel-1 (Spliceosome RNA helicase DDX39B homolog)
- smo-1 (Small ubiquitin-related modifier)
- T19H12.2 (Acidic leucine-rich nuclear phosphoprotein 32-related protein 2)
- ham-3 (SWI/SNF chromatin-remodeling accessory subunit 1)
- mcm-4 (DNA replication licensing factor mcm-4)
- mrg-1 (Mortality factor related protein 1)
- pola-1 (DNA polymerase)
- mig-14 (Protein wntless homolog)
- cpf-2 (RRM domain-containing protein)
- elb-1 (Ubiquitin-like domain-containing protein)
- mis-12 (uncharacterized protein)
- swsn-2.2 (SWI/SNF chromatin-remodeling accessory subunit 2)
- swan-1 (WD_REPEATS_REGION domain-containing protein)
- cyk-4 (Rac GTPase-activating protein 1)
- tdp-1 (Tar DNA-binding protein homolog 1)
- rfc-2 (Replication factor C subunit 2)
- cdt-1 (CDT1 Geminin-binding domain-containing protein)
- snr-5 (putative small nuclear ribonucleoprotein F)
- lin-65 (ML domain-containing protein;RING-type domain-containing protein;uncharacterized protein)
- cir-1 (CBF1-interacting co-repressor CIR N-terminal domain-containing protein)
- htz-1 (Histone H2A.V)
- hpl-2 (Chromobox protein homolog hpl-2)
- lin-53 (putative histone-binding protein lin-53)
- csc-1 (Chromosome segregation and cytokinesis defective protein 1)
- snr-3 (Sm domain-containing protein;putative small nuclear ribonucleoprotein Sm D1)
- sex-1 (Steroid hormone receptor family member cnr14)
- nrde-3 (Nuclear RNAi defective-3 protein)
- snfc-5 (SWI/SNF Subunit INI1 DNA binding domain-containing protein)
- kbp-2 (Mediator of RNA polymerase II transcription subunit 21)
- dpy-30 (Dosage compensation protein dpy-30)
- rfc-3 (Replication factor C subunit 3)
- zen-4 (Kinesin-like protein)
- bud-31 (Protein BUD31 homolog)
- top-1 (DNA topoisomerase 1)
- asd-1 (RRM domain-containing protein)
- mdf-2 (HORMA domain-containing protein;Mitotic spindle assembly checkpoint protein MAD2A)
- vps-72 (Vacuolar protein sorting-associated protein 72 homolog)
- snrp-3 (U1 small nuclear ribonucleoprotein C)
- ung-1 (Uracil-DNA glycosylase)
- rsp-8 (RNA-binding protein;RRM domain-containing protein)
- rsp-4 (putative splicing factor, arginine/serine-rich 4)
- hda-3 (Histone deacetylase)
- eelo-1 (Early ELOngation arrest)
- dnj-23 (J domain-containing protein)
- hcp-6 (Condensin-2 complex subunit hcp-6)
- efl-1 (E2F/DP family winged-helix DNA-binding domain-containing protein)
- F33H2.3 (Acidic leucine-rich nuclear phosphoprotein 32-related protein 1)
- pqbp-1.1 (WW domain-containing protein)
- sftb-2 (PSP proline-rich domain-containing protein)
- tipn-1 (Protein TIPIN homolog)
- mog-3 (Pre-mRNA-splicing factor CWC25 homolog)
- rtfo-1 (RNA polymerase-associated protein RTF1 homolog)
- rpb-7 (DNA-directed RNA polymerase II subunit RPB7)
- ran-1 (GTP-binding nuclear protein ran-1)
- wdr-5.1 (WD repeat-containing protein wdr-5.1)

Gene list: U2-type prespliceosome (GO:0071004)
